anion transmembrane transporter activity (GO:0008509)
Danio rerio, FishEnrichr library GO Molecular Function 2018

Set type: genes annotated to a Gene Ontology molecular function

Genes (23):
slc4a10a slc4a11 si:ch211-117c9 slc26a5 slc4a4b slc26a6.1 slc4a2b slco1d1 slc4a4a slc4a7 slc26a10 slc26a2 slc26a1 slc4a1b slc4a5b slc4a1a si:ch211-48m9 slc4a8 slc4a2a slc26a4 slc26a6l1 slc26a3.1 slc4a10b
